uridine catabolic process
Escherichia coli K-12, Gene Ontology annotations

The chemical reactions and pathways resulting in the breakdown of uridine, uracil riboside, a ribonucleoside very widely distributed but occurring almost entirely as phosphoric esters in ribonucleotides and ribonucleic acids.

Identifier: GO:0006218
Synonyms: uridine breakdown; uridine catabolism; uridine degradation
Parent terms: is a uridine metabolic process; is a pyrimidine ribonucleoside catabolic process
Aspect: biological process
Evidence codes: IBA biological aspect of ancestor; IMP mutant phenotype

Genes annotated directly (4):
- rihA (pyrimidine-specific ribonucleoside hydrolase RihA): involved in, IBA
- rihB (pyrimidine-specific ribonucleoside hydrolase RihB): involved in, IBA
- rihC (ribonucleoside hydrolase RihC): involved in, IBA
- udp (uridine phosphorylase): acts upstream of or within, IMP PMID:4932245
